# NRPS iModulon

Organism: Pseudomonas aeruginosa PAO1
Source: iModulonDB, dataset precise364
Method: independent component analysis of an RNA expression compendium
Expression variance explained: 1.18%

Member genes:
- PA3326: ATP-dependent Clp protease proteolytic subunit [Post-translational modification, protein turnover,and chaperones]
- PA3327: non-ribosomal peptide synthetase [Secondary metabolites biosynthesis, transport, and catabolism]
- PA3328: FAD-dependent monooxygenase [Energy production and conversion]
- PA3329: hypothetical protein [Secondary metabolites biosynthesis, transport, and catabolism]
- PA3330: short-chain dehydrogenase [Lipid transport and metabolism]
- PA3331: cytochrome P450 [Secondary metabolites biosynthesis, transport, and catabolism]
- PA3332: hypothetical protein [Function unknown]
- fabH2 (PA3333): 3-oxoacyl-ACP synthase III [Lipid transport and metabolism]
- PA3334: acyl carrier protein [Lipid transport and metabolism]
- PA3335: hypothetical protein [Translation, ribosomal structure and biogenesis]
- PA3336: major facilitator superfamily transporter [Amino acid transport and metabolism]

Function: Nonribosomal peptide synthetase
Category: Biosynthetic Gene Cluster
